Organism: Homo sapiens
Source: miEAA, miRTarBase mature

microRNAs (22):
- hsa-let-7a-3p
- hsa-let-7b-3p
- hsa-let-7f-1-3p
- hsa-let-7f-2-3p
- hsa-miR-1-3p
- hsa-miR-1185-1-3p
- hsa-miR-1185-2-3p
- hsa-miR-2115-5p
- hsa-miR-26b-5p
- hsa-miR-3613-5p
- hsa-miR-4789-5p
- hsa-miR-4802-3p
- hsa-miR-548a-3p
- hsa-miR-548ar-3p
- hsa-miR-548az-3p
- hsa-miR-548e-3p
- hsa-miR-548f-3p
- hsa-miR-5582-3p
- hsa-miR-578
- hsa-miR-646
- hsa-miR-942-3p
- hsa-miR-98-3p

microRNA set: AFAP1
